CAROTID INTIMA MEDIA THICKNESS X SMOKING INTERACTION
Homo sapiens, Enrichr library GWAS Catalog 2025

Set type: genes mapped to variants associated with a trait
Resource: https://www.ebi.ac.uk/gwas

Genes (39):
- FBXO33 (F-box protein 33)
- FBXL17 (F-box and leucine rich repeat protein 17)
- LHX1 (LIM homeobox 1)
- DIP2C (DIP2 acetate--CoA ligase C (putative))
- DPP6 (dipeptidyl peptidase like 6)
- SLITRK1 (SLIT and NTRK like family member 1)
- THRB (thyroid hormone receptor beta)
- TOM1L1 (target of myb1 like 1 membrane trafficking protein)
- ESPN (espin)
- KIF2B (kinesin family member 2B)
- MRM1 (mitochondrial rRNA methyltransferase 1)
- FTCDNL1 (formiminotransferase cyclodeaminase N-terminal like)
- WDR27 (WD repeat domain 27)
- ARHGAP42 (Rho GTPase activating protein 42)
- RBM47 (RNA binding motif protein 47)
- PCSK9 (proprotein convertase subtilisin/kexin type 9)
- TMEM40 (transmembrane protein 40)
- ACSBG2 (acyl-CoA synthetase bubblegum family member 2)
- MITF (melanocyte inducing transcription factor)
- THBS2 (thrombospondin 2)
- PRKCA (protein kinase C alpha)
- FRMD4B (FERM domain containing 4B)
- COL3A1 (collagen type III alpha 1 chain)
- CSNK1A1 (casein kinase 1 alpha 1)
- RAF1 (Raf-1 proto-oncogene, serine/threonine kinase)
- CNOT11 (CCR4-NOT transcription complex subunit 11)
- COTL1 (coactosin like F-actin binding protein 1)
- TCERG1L (transcription elongation regulator 1 like)
- TRIM33 (tripartite motif containing 33)
- TRIP12 (thyroid hormone receptor interactor 12)
- SYT4 (synaptotagmin 4)
- TBC1D8 (TBC1 domain family member 8)
- MGLL (monoglyceride lipase)
- CNTN5 (contactin 5)
- BSND (barttin CLCNK type accessory subunit beta)
- IRX3 (iroquois homeobox 3)
- TRIB1 (tribbles pseudokinase 1)
- DNER (delta/notch like EGF repeat containing)
- CLEC10A (C-type lectin domain containing 10A)
